# reticular formation of JcPL

Organism: Mus musculus
Source: Enrichr library Allen Brain Atlas
Set type: genes expressed above or below the brain average in a brain structure
Resource: http://www.brain-map.org/

Up-regulated or higher (301):
Abcc4, Ccr10, Adra2b, Agxt2, Amhr2, Amtn, Apold1, Arsj, Atl2, Atxn7l2, B4galt4, Bbs10, Bcl7a, Bptf, Btbd16, Btn2a2, Bzw1, C19ORF18, C1ORF106, C1ORF50, C1ql2, Carmil1, Cbfb, Ccar1, Ccbe1,
Ccdc28b, Ccdc82, Ccdc85a, Cdc23, Cdc40, Cdh19, Cdh24, Cenpi, Cfh, Chordc1, Ciita, Clp1, Clvs2, Cp, Crlf1, Cry1, Csf2ra, Cuedc1, Cxcl5, Cxxc1, Cyp7b1, D5Ertd579e, Dcakd, Ddx31, Ddx4,
Ddx41, Ddx59, Dgka, Dhx32, Dhx40, Dnaaf19, Dpf3, Dpt, Dpy19l2, Dsg4, Dsp, Dydc1, Egfl7, Ehd1, Elmo2, Emg1, Epha7, Esrrb, Eya4, Ezh1, F2rl2, Fabp4, Faf2, Fam163b, Fbxo24,
Fbxo25, Fcer1a, Ffar3, Fnip2, Fxyd3, Fyco1, Fyn, Fzd1, Galnt17, Rgs16, Gdf15, Gdpd4, Gdpd5, Gjb6, Glis3, Gpat3, Gpc4, Gpha2, Gpn1, Gpr151, Grid2ip, Grin2d, Gtsf1, Gys2, Heatr5a,
Hes3, Hpn, Htatsf1, Htr4, Il1rap, Invs, Ippk, Iqgap2, Irag1, Itpka, KIAA0100, Kif26b, Klf13, Klhl32, Kmt5a, Krt5, Krtdap, Laptm5, Lct, Lhfpl2, Lrfn5, Lrrtm4, Ly6d, Lyg2, Lztr1,
Map3k14, Map7d3, Marchf1, Marchf11, Mcm6, Mcoln1, Mecom, Med17, Mettl15, Mib2, Mindy3, Mos, Mphosph10, Mpi, Mrc1, Mtmr12, Mvp, Myl9, Myo1h, Myom1, Ndufs3, Nell1, Ngrn, Nlrc5, Npr2,
Nprl3, Nsun7, Nt5dc3, Ntf3, Ntng1, Nudt13, Nxt2, Or10a2, Or14j1, Or52b2, Or52i2, Or5ar1, Pabir2, Pabpc5, Pax3, Pcgf5, Pcgf6, Pds5a, Phip, Pias2, Pikfyve, Pitx2, Pkia, Pkib, Plekhg1,
Popdc2, Pou4f3, Ppfia2, Ppie, Ppp1r11, Ppp4r3b, Prc1, Prdm11, Prdm5, Prox1, Ptpn11, Pygb, Ralgapa2, Ranbp6, Rasl10a, Rbl2, Rcc2, Reep2, Retsat, Rfx3, Rfx6, Rln1, Rnase9, Rnf8, Rpl18a,
Rprd1a, Rras2, Rsl1d1, Sars2, Sbf1, Sec24d, Sema3f, Sema5a, Senp2, Senp3, Serpini2, Sestd1, Sf3a3, Sftpd, Sh3bp5, Sh3gl1, She, Shisa9, Shprh, Sin3b, Sipa1l3, Sirt1, Slc24a1, Slc25a34, Slc25a42,
Slc26a1, Slc29a1, Slc39a6, Slc4a7, Slc66a2, Slc7a11, Slc7a14, Slco4c1, Slitrk3, Slitrk6, Smarcd2, Smoc2, Snx15, Sorbs1, Sp1, Spata2, Spink1, Spo11, Spock3, Spon1, Srek1, Srsf10, St18, Ston1, Stxbp6,
Sycp3, Sys1, Tab2, Tanc1, TAS2R1, Tbc1d22a, Tbkbp1, Tcf12, Tcf7l2, Tdo2, Tdp1, Tex13b, Thg1l, Tial1, Tnc, Tnf, Tnfaip6, Tnfrsf18, Tnfrsf25, Trim11, Trit1, Trpc6, Ttc13, Ttc27, Ttc36,
Ttll10, Ttn, Ube2d1, Ubxn1, Unc45b, Unc79, Vav1, Vav3, Vgll2, Vps13c, Vps45, Vtn, Vwa3b, Vwf, Wdr12, Wdr43, Wipi1, Ybey, Zbtb17, Zcchc7, Zfpm2, ZNF205, ZNF226, ZNF558, ZNF606,
ZNF726

Down-regulated or lower (300):
Vat1 Ermap Mep1a Trhr Hsd17b10 C8ORF37 Lypd4 Rcc1l Col7a1 Ints8 Abcd4 Btn1a1 Prg3 Hmgcs2 Gspt2 Atg2a Wee2 Tap2 Tmem53 Mrps23 Krtcap2 Rad54l Cd320 Scarb1 Ctla4
Zswim3 C10ORF90 Lig1 Adam11 C15ORF57 ZNF208 Nipsnap3a Creb1 Gmds Hacd1 Foxd3 Dennd3 Tmub1 Gask1a Rhebl1 Tada2a Art3 Fgf6 Boc Cd200r1 Proc Hmox1 Slc41a3 Cxcl16 Slc33a1
Actn4 Mepe Adam19 PIH1D3 Kcnk13 Bcr C1ORF85 C1ORF74 Timd4 Tex22 Gfi1b Arhgap26 Bid Riox2 Col24a1 Crp Alkbh1 Ube2f Map3k11 Homer2 Dnase2a Mylpf Pctp Mybpc2 Tut1
Eif2ak1 Htr6 Ccdc54 ZNF623 HIST1H2BI Pid1 Ssh2 Creb3l3 Arhgef16 Zdhhc13 Zbp1 Srbd1 Arhgdig Os9 Pag1 Kcne4 Anxa4 Pou2af3 Bcorl1 Alppl2 Cnga2 Suox Panx1 Ankrd35 Meis2
Mrpl32 Dmp1 Slc5a1 Eif4ebp3 Nsdhl Acads Slc26a8 Pigf Birc2 Lrrc8a Osgin1 Hsd17b14 Nme8 Erap1 Marco Cldn9 Tmem117 Nuak1 Nras Igf1 Accs Cfap68 Gabra6 Ttl Bcat2
Dnajb4 Pex11b Ubxn7 Ropn1l Snrnp27 Tex12 Timp1 Jund Dnase1l1 Bche Ccrl2 Grb7 Odf2l Jaml Bag2 Pold2 C17ORF67 S100a10 Chrm4 Mapk15 Rtl5 Cckbr Sema3a Cripto Spata7
Pkp3 Gls Clybl Cxcl10 Dscam Cspp1 Rpp14 Tbl1x Impg2 Ppm1d Dhrs11 Ccn4 Abhd2 Tbrg4 Pnpla2 Impa2 Col18a1 Dlx1 Nagk Nphs2 Cenph Smtnl2 Rhbdf2 Pgd Pir
C1ORF68 Zfp42 Btk Shh Rftn1 Frg1 Hspb2 Plbd1 Rassf7 Acot8 Nsmce1 Slc7a5 Mrps12 Sync Uso1 Etnk2 Adam32 Tm6sf1 Kif12 C10ORF88 Ttll12 Snx5 Txn1 Zmynd10 Hsd17b2
Snrnp25 MS4A6A Tlx2 Trappc5 Cyb5r1 Lmx1b Ccr9 Cdc42bpg Zranb3 Vpreb3 Hpcal1 Cfap263 B3gnt7 Rab3b C17ORF80 Fdft1 Ubl4a Ssr4 Pmepa1 Itgad Zcchc4 Abcb4 Cox4i2 Ptgr2 Plaat1
Zfp346 Tshz2 Fam124a Pik3r4 Cish Slc45a2 Nfil3 Eps8l3 Mmp11 Padi1 Pcmtd1 C6ORF118 AKR1C3 Jam2 Mcm9 Alpk2 Cpap Mcm3 Snrpd2 Rc3h1 Mthfd1l Ctss ADH1C Rpp21 Plcb3
Fam76b Rnf222 S1pr4 Nudt16 Crh Adamtsl2 Tmem176a Adamts2 Atg12 D2hgdh Ap3s2 Pex5 Bbox1 Gcnt1 Terf1 Clcc1 Dctd Dbt Gpr176 Ccdc83 Paics Hdac4 Pcsk9 Rab22a Tas2r146-ps1
Prkab1 Vps72 Ankrd28 Spata20 Zbtb24 Cd86 Mid1 Ube2a Tnk1 Ppcs Adm Larp1 Aox1 Aspdh Spryd4 Niban1 Mcrs1 Mlxipl Emcn Zfp618 Sh2d1a Dhh Atic Aldh1l2 Hsf2
